Organism: Salmonella enterica Typhimurium LT2
Source: iModulonDB, dataset core
Method: independent component analysis of an RNA expression compendium
Expression variance explained: 0.29%

Member genes:
- tsx (STM0413): nucleoside channel; receptor of phage T6 and colicin K [Cell wall/membrane/envelope biogenesis]
- ycdZ (STM1138): putative inner membrane protein [Function unknown]
- cdd (STM2183): cytidine/deoxycytidine deaminase [Nucleotide transport and metabolism]
- nupC (STM2409): NUP family nucleoside transport protein [Intracellular trafficking, secretion, and vesicular transport]
- yhfC (STM3473): putative MFS family transport protein [Carbohydrate transport and metabolism]
- udp (STM3968): uridine phosphorylase [Nucleotide transport and metabolism]
- deoC (STM4567): 2-deoxyribose-5-phosphate aldolase [Nucleotide transport and metabolism]
- deoA (STM4568): thymidine phosphorylase [Nucleotide transport and metabolism]

iModulon: cytR iModulon
Regulator: cytR
Category: Uncharacterized
Overlap with the known regulon: precision 58%, recall 88%
